GO term: siRNA-independent facultative heterochromatin formation
Species: Candida parapsilosis CDC317
Database: Gene Ontology annotations
Description: The formation of facultative heterochromatin into a heterochromatin domain, enriched in histone H3 methylated on lysine 9 (H3K9me), by a process independent of small interfering RNAs.
Identifier: GO:1902794
Synonyms: heterochromatin island assembly; heterochromatin island formation; siRNA-independent facultative heterochromatin assembly
Parent terms: is a facultative heterochromatin formation
Aspect: biological process
Evidence codes: IEA electronic annotation

Genes annotated directly (1):
- RRP6 (exosome nuclease subunit): acts upstream of or within, IEA
